MAFIP (Homo sapiens): relations recorded in curated interaction databases

MAFIP interacts with IKBKG (BioGRID) [PMID 21109981, 21988832]; MAFF (BioGRID) [PMID 21988832]; MIS18A (BioGRID) [PMID 21988832].